BALAMAPIMOD
Homo sapiens, Probes & Drugs

Targets (4):
- MAP2K2 (mitogen-activated protein kinase kinase 2): inhibitor
- RAF1 (Raf-1 proto-oncogene, serine/threonine kinase): inhibitor; biochemical pActivity 6.94
- SRC (SRC proto-oncogene, non-receptor tyrosine kinase): inhibitor; biochemical pActivity 6.55
- MAP2K1 (mitogen-activated protein kinase kinase 1): inhibitor; drug target
